Gene list: congression
Species: Homo sapiens
Database: Harmonizome dataset GeneRIF Biological Term Annotations
Set type: biological term
Association: gene-biological term associations from literature-supported statements describing functions of genes
Measurement: association by literature curation

Genes (25):
DLGAP5, RASSF7, BUB3, NUF2, WASL, SACK1D, PINX1, KIF2C, KIFC1, KIF22, TAOK1, AURKA, RANBP2, SEPTIN2, CENPE, BOD1, KIF18A, HIP1R, AURKB, ZW10, PSRC1, SPICE1, NUDC, PLK1, NUCLEOLIN
